# trichorhinophalangeal syndrome type I

Organism: Mus musculus
Source: Rat Genome Database disease ontology annotations
Evidence codes: IAGP association of genotype and phenotype; ISO sequence orthology

A syndrome that is characterized by short stature, sparse hair, a bulbous nasal tip and cone-shaped epiphyses (the growing ends of bones), as well as severe generalized shortening of all finger and toe bones (brachydactyly).

Genes annotated directly (1):
- Trps1 (transcriptional repressor GATA binding 1): IAGP from MouseDO; ISO from CTD; ISO from OMIM; 1 more

Identifier: DOID:14743
Synonyms: Giedion syndrome; Sugio-Kajii syndrome; trichorhinophalangeal (TRP) syndrome 1; trichorhinophalangeal dysplasia 1; trichorhinophalangeal dysplasia type I; trichorhinophalangeal syndrome type 1
Parent terms: is a autosomal dominant disease; is a hair disease; is a Trichorhinophalangeal Syndrome
